TSKU (Homo sapiens): relations recorded in MSigDB transcription factor motif sets

TSKU has its expression controlled by ARNT; ETS2; GATA1; HIF1A; HNF1A; HNF4A; IRF8; JUN; LEF1; MYC; SP1; STAT1; STAT2; STAT5B; TAL1; TCF3; TCF4; ZBTB18; ZIC3.